Human poliovirus 3 P2-3b
Homo sapiens, Enrichr library Virus-Host PPI P-HIPSTer 2020

Set type: human proteins that interact, or are predicted to interact, with a virus or viral protein
Resource: http://phipster.org/

Genes (19):
STAT3, YWHAZ, SUMO2, CD8A, NPM1, GRB2, YWHAB, YWHAQ, BAG3, FN1, SRC, LILRB1, STAT1, YWHAH, YWHAG, SFN, ARHGEF4, PVR, YWHAE
